Pomatostomus superciliosus: curated Gene Ontology annotations
Source: UniProt-GOA
Evidence codes: ISS sequence or structural similarity

mitochondrial inner membrane (cellular component, GO:0005743)
- MT-CYB (Cytochrome b): located in, ISS
